Organism: Homo sapiens
Source: ChEA3 tissue library, brain
Content: genes co-expressed with the factor in samples of this tissue

Co-expressed genes (300):
EGR3, ARC, NPAS4, DLGAP3, TAMALIN, NGEF, NRGN, TESPA1, KCNH3, SYT7, VIPR1, DGKZ, PSD, ICAM5, FBXL16, NR4A1, RPH3A, PTGS2, SLC17A7, CACNG3, NPTXR, UNC5A, CABP1, ITPKA, PRKCG,
GRIN1, KCNJ4, EXTL1, MGAT5B, LRTM2, CHRM1, CRACDL, SEPTIN5, DIRAS1, PDE2A, KCNAB2, CX3CL1, SLC6A17, RUNDC3A, SLC8A2, DDN, PITPNM3, PNMA8B, DNM1, JPH3, PACSIN1, STX1A, JPH4, CAMKK1, RAP1GAP,
HPCA, LMTK3, RAPGEFL1, ADGRB2, KNDC1, SYNPO, PRKAR1B, IQSEC2, SHISA7, TSPAN7, SNCB, SLC6A7, EPHB6, CDK5R2, FBXO41, HCN2, PPP2R2C, KCNJ9, DMTN, RASGRF1, SYN1, SYP, STUM, CACNA1I, SIRPA,
SULT4A1, KCNF1, CAMK2B, CA11, HRH2, ANKRD24, NEURL1, SNPH, MAP3K10, BEGAIN, RP5-1187M17.10, STX1B, PPFIA3, CEP170B, ADGRB1, PRRT1, RAB3A, NCDN, VWA5B2, SCAMP5, FAM163B, SPTBN4, CACNB1, FAIM2, SHANK1,
SYNGR1, IQSEC3, TOLLIP, BRSK1, TMEM59L, PITPNM2, CALM3, CAMK2A, MAPRE3, KCNC3, PHYHIP, CAMK2N1, DLG4, EEF1A2, TSPYL2, ARHGEF4, IQSEC1, ASPNAT, LYNX1, AGAP3, MEF2D, CNTNAP1, KIFC2, CLSTN1, CAMTA2,
CDH22, PIP5K1C, OLFM1, UNC13A, SLC22A17, GALNT9, ADAM11, SYT5, AGAP2, CPLX1, THY1, B3GAT1, AC255361.1, SLC12A5, FOSB, FKBP8, CPNE5, ATP2B2, KCNIP2, CPLX2, CLIP3, ELFN2, MAPK8IP3, ABHD8, TNK2,
SPRYD3, SYN2, SLC25A23, SV2A, CLSTN3, KCNIP3, GNAO1, ARHGDIG, PDZD4, CEND1, RASD2, ABLIM2, BRINP2, SCN2B, PTPN5, CBX7, NBL1, ITPK1, HR, CNNM1, PLCH2, ADAP1, SLC60A1, TPPP, CASKIN1,
GIT1, GRK2, KIF5A, NPTX1, ABR, RBFOX1, SRCIN1, PI4KA, MINK1, PTPRN, BAIAP2, RBFOX3, PHF24, GPR162, NPM2, VAMP2, TSPOAP1, SLC6A1, ASPHD1, KLC2, FAM131A, STXBP1, KCNT1, PNCK, HAPLN4,
NRN1, ATP2B3, PANX2, PPP1R9B, BCL2L2, ADGRL1, MAPK8IP1, SNX32, PTK2B, FMNL1, ATP1A3, PDXP, MAPK8IP2, CCK, AJM1, DLGAP1, MGLL, CAMK1D, TLE5, YPEL3, GABRD, KIAA0513, BSN, YWHAH, NCS1,
CACNG8, RAP1GAP2, TMEM151B, TOM1L2, C1orf115, RNF112, LMO4, ARF3, ADORA1, ARHGEF25, ANKRD34A, RAB15, RTN4RL1, GABARAPL1, PRKCZ, SCN1B, CRHR1, CALY, RAB6B, PRNP, CAMKK2, PLEKHM2, RIMS3, SNAP25, WBP2,
KCNS1, NRXN2, CAMK1G, TMEM179, GABBR2, RASGEF1A, SPTBN2, CBX6, KCNK1, ASIC2, ATP6V0A1, ZNF365, KIF1A, PRRT2, OGDHL, TMEM130, CLEC2L, PDE1B, GABBR1, ST6GALNAC6, CA7, RHBDL1, CHN1, IGSF8, TTBK1,
NOXA1, RAB11FIP4, HPCAL4, NDRG4, PALM, RGS11, ABCC8, TMEM151A, ABTB1, NRSN2, TUBA4A, GAS7, SH2D5, ATP6V1G2, FBXO44, SEMA6B, NSMF, KCNQ2, TTC9B, STMN3, GNG7, ATP1A1, MPPED1, LGI3, ARHGAP44

Transcription factor: EGR4 (early growth response 4)
